# Carcinoma, Basosquamous

Organism: Homo sapiens
Source: Harmonizome dataset DisGeNET Gene-Disease Associations
Set type: disease
Association: gene-disease associations curated from genetic association studies
Measurement: genetic association by data aggregation from genome-wide association and other genetic association studies

Genes (7):
ARID1A, IDO1, PDPN, SCO2, TLR7, TYMP, VIM

Link: https://www.disgenet.org/browser/0/1/0/C0007118
